cyclin D3-CDK6 complex
Mus musculus, Gene Ontology annotations

A protein complex consisting of cyclin D3 and cyclin-dependent kinase 6 (CDK6). Cyclins are characterized by periodicity in protein abundance throughout the cell cycle. Cyclin-dependent kinases represent a family of serine/threonine protein kinases that become active upon binding to a cyclin regulatory partner.

Identifier: GO:0097133
Parent terms: is a cyclin-dependent protein kinase holoenzyme complex
Aspect: cellular component
Evidence codes: IEA electronic annotation; ISO sequence orthology

Genes annotated directly (2):
- Ccnd3 (cyclin D3): part of, IEA; ISO
- Cdk6 (cyclin dependent kinase 6): part of, IEA; ISO
